multiple system atrophy
Mus musculus, Alliance of Genome Resources disease annotations

A syndrome complex composed of three conditions which represent clinical variants of the same disease process: STRIATONIGRAL DEGENERATION; SHY-DRAGER SYNDROME; and the sporadic form of OLIVOPONTOCEREBELLAR ATROPHIES. Clinical features include autonomic, cerebellar, and basal ganglia dysfunction. Pathologic examination reveals atrophy of the basal ganglia, cerebellum, pons, and medulla, with prominent loss of autonomic neurons in the brain stem and spinal cord. (From Adams et al., Principles of Neurology, 6th ed, p1076; Baillieres Clin Neurol 1997 Apr;6(1):187-204; Med Clin North Am 1999 Mar;83(2):381-92)

Identifier: DOID:4752
Synonyms: multiple system atrophies; multiple system atrophy syndrome; multisystem atrophies; multisystem atrophy; multisystemic atrophy
Parent terms: is a synucleinopathy; is a neurodegenerative disease; is a syndrome; is a movement disease; is a basal ganglia disease; is a Primary Dysautonomias
Child terms with annotated genes: striatal degeneration 2 (1); olivopontocerebellar atrophy (10); striatonigral degeneration (2)
Evidence codes: IEA electronic annotation

Associated genes (10):
- Mir96 (microRNA 96): marker via orthology, IEA based on MIR96 (Hsa)
- Mt3 (metallothionein 3): marker via orthology, IEA based on MT3 (Hsa)
- Slc1a1 (solute carrier family 1 (neuronal/epithelial high affinity glutamate transporter, system Xag), member 1): marker via orthology, IEA based on SLC1A1 (Hsa)
- Slc6a6 (solute carrier family 6 (neurotransmitter transporter, taurine), member 6): marker via orthology, IEA based on SLC6A6 (Hsa)
- Snca (synuclein, alpha): implicated via orthology, IEA based on SNCA (Hsa)
- Igf2 (insulin-like growth factor 2): marker via orthology, IEA based on IGF2 (Hsa)
- Fas (Fas cell surface death receptor): marker via orthology, IEA based on FAS (Hsa)
- Coq2 (coenzyme Q2 4-hydroxybenzoate polyprenyltransferase): implicated via orthology, IEA based on COQ2 (Sce); IEA based on COQ2 (Hsa)
- Klk6 (kallikrein related-peptidase 6): implicated via orthology, IEA based on KLK6 (Hsa)
- Ambra1 (autophagy/beclin 1 regulator 1): marker via orthology, IEA based on AMBRA1 (Hsa)

Further genes annotated to more specific terms (13):
Aptx, Tbpl1, Vac14, Atxn2, Atxn7, Pde10a, Atxn7l2, Nup62, Atxn2l, Tbpl2, Atxn1, Tbp, Atp2b3
